Gene set: Cerebral cavernous malformation
Species: Homo sapiens
Database: Enrichr library Rare Diseases AutoRIF Gene Lists
Set type: genes associated with a disease
Resource: https://amp.pharm.mssm.edu/geneshot/

Genes (252):
ABCB1, ABCC6, ABR, ACE, ACVRL1, ADA, ADAMTS4, ADAMTS5, AGA, AHR, AIDA, ALK, ANG, ANGPT2, ANKS1A, ANKS1B, APC, ARC, ATM, ATP7B, BAD, BCR, BMP6, C2, C3,
C6, C7, CASP3, CAST, CCK, CCM2, CCM2L, CCND1, CCS, CD14, CD163, CD34, CD4, CD44, CD68, CDC42, CDH5, CDK5, CDKN1A, CDKN1B, CEBPB, CHM, CIT, CLNK, CMC1,
COIL, COL1A2, CRP, CSF1R, CTTN, CTTNBP2, CYP3A4, CYP3A5, CYP46A1, CYP4F12, DAO, DLL4, DLX5, DLX6, DPT, DR1, ECD, EDA, EFNB2, EGFL7, EGFR, EIF3E, ELN, EMX1, ENDOU,
EPCAM, EPHB4, EPS15, ESD, ESM1, F2, F3, FABP4, FAP, FAS, FGF2, FGFR1OP2, FLCN, FLT1, GALE, GAN, GCA, GCK, GDA, GFAP, GK, GLI2, GLI3, GLO1, GOLGA2,
GPI, HBEGF, HEG1, HES1, HEY2, HIF1A, HLA-A, HLA-B, HMGCR, HMOX1, HP, ICAM1, IDE, IL4, IL6, ITCH, ITGB1BP1, IVD, JAK3, KARS1, KCNMB1, KDR, KIN, KIT, KLF2,
KLF4, KRAS, KRIT1, KRT1, KY, LIPE, MAL, MAP1B, MAP2K3, MAP2K4, MAP2K6, MAP3K3, MAP4K4, MAPK1, MARCO, MARS1, MBP, MCC, MGMT, MIB1, MINK1, MIP, MKI67, MMP3, MMUT,
MOB1B, MSC, MSH2, MSN, MSR1, MTOR, MYC, NES, NF1, NF2, NGF, NMS, NOS3, NOTCH1, NOTCH3, NOTCH4, NOX4, NPS, NSF, OAT, OCLN, OSM, PCNA, PDCD10, PDGFB,
PDGFRA, PDGFRB, PKD1, PKD2, POLE, PON1, PPP2CA, PRKN, PTEN, PTPN13, RAC1, RAN, RAP1A, RASA1, REN, RHO, RHOA, RHOB, RHOC, RHOG, RIN2, ROBO4, ROCK1, ROCK2, SCT,
SELL, SEM1, SERPINI1, SGCE, SHH, SLA, SLC2A1, SLMAP, SLN, SMAD1, SMURF1, SNN, SNX17, SOD2, SQSTM1, SRI, STAMBP, STAR, STAT3, STK24, STK25, STK26, STRADA, STRIP1, STRIP2,
STRN, STS, TF, TGFA, TGFB1, TGFB2, TGFBR2, THBS1, TJP1, TLR3, TLR4, TNF, TNIK, TRAF2, TTPA, TYR, UBC, ULK1, UNC13B, VAMP3, VEGFA, VIM, VIP, VTN, VWF,
XCL1, ZPLD1
